Relations of Homo sapiens CRB3 in MSigDB transcription factor motif sets, through Pathway Commons

CRB3 has its expression controlled by ELK1; GABPA; GABPB1; GABPB2; HNF1A; JUN; SP1; TCF3; ZEB1.